Organism: Homo sapiens
Source: ChEA3, GTEx co-expression library
Content: the 300 genes whose expression follows the factor's most closely across GTEx samples

Co-expressed genes (300):
LINC02541, APOBEC2, L2HGDH, VDAC1, UBE2G1, CCDC28B, SLCO5A1, LMOD3, NUDT19, OIP5, MYOZ3, ATP1B4, RBL1, MYADML2, PPP1R3A, CASQ1, ADSL, ASB14, YIPF7, KCNA7, CAVIN4, GUF1, CLCN1, CACNA1S, AMPD1,
GYS1, DUSP29, LINP1, PCBD2, CUTC, C10orf71, CCDC43, FBP2, MRPL37, RPUSD4, NT5C3A, KLHL33, TMEM38A, LRRC20, TMOD4, TPM3, CAV3, SAMM50, ASB10, LINC01372, ASB16, MRPS10, MRPS16, PROB1, CACNG6,
MYL1, CSNK2A1, LINC01634, MYOT, TARS2, TNNI1, PDCD2L, TXLNB, MYOZ1, SLN, TRIM72, KBTBD12, LRRC39, PHTF2, SMTNL1, ASB15, MRPL14, DUSP13B, NT5C1A, LRRC30, MSS51, ANKRD23, RTN4IP1, VGLL2, HYAL4,
MDH2, PPP2R3A, RPL3L, ASB5, MYPN, PREP, TRAP1, C4orf54, KLHL34, FSD2, NAA50, MCU, NARS2, UBE2T, WDR77, P2RY2, TRDN, TAL2, KBTBD13, XPO4, ACTA1, GTPBP8, ENO3, AFG3L2, CIROZ,
PRECSIT, FEM1A, COQ2, MED14, CYB5R1, GRSF1, CHCHD3, MRPL44, STAC3, PUDP, CTDNEP1, LBX1, MIR1-1HG, TMEM11, QRSL1, POPDC3, ASB11, AGL, MIX23, TNNI2, ANKRD39, PYGM, MYO18A, MTLN, CEP85,
VDAC3, LIAS, PTGES3L, AIMP2, COQ5, HCCS, MYL11, PRSS56, DTWD2, C1QBP, RPP14, LRPPRC, SLC36A2, CLIC5, CAPN3, PHKG1, CHAF1B, PLGRKT, NEDD1, JSRP1, DCTPP1, PKIA, ASB12, ART1, PGM1,
NEU3, MRPL15, TRIM7, TNNT3, LRRC14B, DUSP28, TMEM143, MRPS30, CARM1, MRPL39, HJV, MRPS35, LMO1, RAPSN, NDUFA9, RNF123, NUP37, MTIF2, VWA8, CHAC2, DCAF6, FKBP3, RRAGD, MRPL58, PARVB,
ACADM, MRPS7, MACROD1, CA3, CKM, CUL4A, BRCC3, VTA1, TRIM54, DENND2C, RPIA, SRPK3, KARS1, FASTKD4, BTBD1, MARS2, EMC6, ANO5, MYLK2, SYPL2, LINC02308, ABCB7, NOP9, MRPS18B, MYBPC2,
SERBP1, PACSIN3, DNASE1L1, TRMT10C, PRKCQ, UTP11, TNNT1, MRPS9, CLPP, TMEM69, MCM2, PHKB, MIMS1, CHRNA10, NRAP, ASH1L-AS1, NUSAP1, KPNA3, DCUN1D5, CNOT11, ENDOG, MRPL1, SLC8A3, PGPEP1L, SIX1,
IDI2, LIPT2, NAA15, ZNF41, MEMO1, MRPS18A, MAFA, CNKSR1, COX10, KLHL41, PPP1R27, CUL5, LARP4B, CHAF1A, ADSS1, RPAP3, TNNC2, JPH1, TIMM29, UQCRFS1, TRPT1, PSMD7, MRPS31, DENR, NDUFA7,
ATP2A1, UBL7-DT, STOML2, POLQ, MRM2, RRM1, HIF1AN, MRPS33, VHRT, DDIT4L, FITM1, PARG, USP13, HAT1, TPI1, SH3BGR, TCEA3, GEMIN2, MRPL11, BCL2L12, PITPNA-AS1, SOX9-AS1, ANAPC1, ACTN3, TSR1,
RBM24, BZW2, CS, FHL3, LRRC2, IDH2, FEN1, GOT2, SMYD1, CDCA7, MAMSTR, SCN4A, LRRC38, MAPK12, SEMA6C, CEP20, SMTNL2, TFDP1, ZC3HC1, UQCRC2, TNPO3, NDUFV2, MRPS22, VDAC2, RAD23A

Transcription factor: E2F8 (E2F transcription factor 8)
